Organism: Homo sapiens
Source: Harmonizome dataset HMDB Metabolites of Enzymes
Set type: metabolite
Association: protein-metabolite associations by manual literature curation
Measurement: association by literature curation

Genes (34):
CETP LPL CPT2 CES1 APOA5 MOGAT2 DGAT1 P4HB APOE PNLIPRP1 APOC3 PNLIP DGAT2 APOA1 MGLL LIPF LIPG MOGAT3 APOB LIPA PNLIPRP2 PNPLA3 MOGAT1 CD36 APOA4
LIPC CPT1B SLC27A1 CPT1A MTTP LIPE PLB1 CEL PNPLA4

Set: TG(22:1(13Z)/18:2(9Z,12Z)/18:4(6Z,9Z,12Z,15Z))
Link: http://www.hmdb.ca/metabolites/HMDB51674
